# uracil metabolic process

Organism: Rattus norvegicus
Source: Gene Ontology annotations
Aspect: biological process
Evidence codes: IDA direct assay; IEP expression pattern

The chemical reactions and pathways involving uracil, 2,4-dioxopyrimidine, one of the pyrimidine bases occurring in RNA, but not in DNA.

Genes annotated directly (3):
- Dpyd (dihydropyrimidine dehydrogenase): involved in, IDA PMID:7626590
- Dpys (dihydropyrimidinase): involved in, IDA PMID:7626590; IDA PMID:8307005
- Tyms (thymidylate synthetase): involved in, IEP PMID:2043679

Identifier: GO:0019860
Synonyms: uracil metabolism
Parent terms: is a pyrimidine nucleobase metabolic process
Child terms with annotated genes: uracil catabolic process (2)
